Organism: Bos taurus
Source: Gene Ontology annotations
Aspect: biological process
Evidence codes: IEA electronic annotation

Genes annotated directly (1):
- ATOH7 (atonal bHLH transcription factor 7): involved in, IEA

GO term: positive regulation of retinal ganglion cell axon guidance
Any process that activates or increases the frequency, rate or extent of retinal ganglion cell axon guidance.
Identifier: GO:1902336
Synonyms: positive regulation of retinal ganglion cell axon pathfinding; up regulation of retinal ganglion cell axon guidance; up regulation of retinal ganglion cell axon pathfinding; up-regulation of retinal ganglion cell axon guidance; up-regulation of retinal ganglion cell axon pathfinding; upregulation of retinal ganglion cell axon guidance
Parent terms: is a regulation of retinal ganglion cell axon guidance; is a positive regulation of axon guidance
Regulates: positively regulates retinal ganglion cell axon guidance
